# SAFB (scaffold attachment factor B)

Organism: Homo sapiens
Source: ChEA3 tissue library, osteoblast
Content: genes co-expressed with the factor in samples of this tissue

Co-expressed genes (299):
CSNK1E ZNF703 ZC3H4 PRR12 MGAT1 MARK2 CDC42EP4 UPF1 HCFC1 ZC3H3 ATXN7L2 TAF6 HNRNPUL2-BSCL2 CACTIN CHERP CSNK1D ZC3H18 HOXC13 TSC22D4 DHX38 SALL1 REXO1 HOXD13 CPXM2 ZNF598
REPIN1 SRCAP OAF SETD1A RANBP10 GRIN2D LYPD3 FRS3 RANBP3 COL7A1 ECE1 TBX3 SCAF1 TBX5 SRSF4 SLC39A1 S1PR3 CHST14 NYAP1 ENTREP3 CPSF1 TBX4 FOXF2 MEN1 MLLT1
FBRS ZNF710 PPP1R9B SNX19P2 SOCS1 ZC3H7B F10 DENND4B CHRM2 KRI1 TNIP2 SAFB2 SYMPK OLFM4 TCIM CTD-2545G14.7 FBRSL1 ADCY3 ARHGEF1 PCDH8 FOXF1 EHD3 ISL2 SERPINH1P1 PBX4
SPATA2 GPR153 MIDN IRS1 SYPL2 SCRIB TMEM39B OR13C2 RNF26 DAZAP1 BATF2 RHOT2 ISL1 TLNRD1 POR PRIMA1 AC018738.2 FYB1 GPRC5B NDN TMEM132A TERT TBX2 ZDHHC18 TWIST2
E2F4 HLA-H BRD4 CFAP126 AL078584.1 ANO4 MAPKAPK2 EIF4BP2 NUP62 ATP6V0CP3 SOD3 RP11-1035H13.3 SETD1B RUSF1 STRN4 HNRNPA1P69 BICRA HOXD12 OGFOD3 PSG9 ZDHHC23 GRAMD1A STRA6 TMUB1 HNRNPUL1
PIM3 MAP2K7 RP11-78F17.3 PRR14 SIN3B DAB1 CAPN15 SIM1 TRPV4 BCL9L BRD2 ALDH1A1 RP3-509I19.1 DNAAF5 KHSRP GRK5 RAB11B MAGEC2 PRRC2A HELZ2 C1QTNF1 FKRP P2RY11 CISH WFS1
PTCH1 KMT2B PCNX3 PHRF1 LINC02572 PRKG2 RPL3P2 TNFAIP2 AKT1 EGLN2 ACVRL1 CTD-2410N18.5 RP11-60C6.5 TRIP6 FBXL12 IRAK3 DKK1 SFRP1 TUT1 PRICKLE3 CRTC2 CNOT3 PLCH1 IRF2BPL AGAP3
KCNS3 ATN1 RTN2 GLYR1 CLIC6 INO80E AMPD2 SVIL2P MAB21L1 BRINP2 MGRN1 PBX2 HLA-C MASP1 SNCAIP PTPRU SHC3 LMTK3 PLEKHA6 WNT2 RIPOR3 CNN2P1 IL15RA CLDN11 MBL3P
MEIS1 FBXL19 OTULINL AC069368.3 SCAF4 TNFAIP3 HSD11B1 OR7E4P ECEL1P2 PPP6R1 ZNF519P3 GLRXP3 SRRT TPRA1 AC114755.3 CD79B TJAP1 IDH2 CIDEB CDC20P1 CRABP1 RAB3D EPHB6 SERINC2 GPSM1
IL4I1 APCDD1 TBKBP1 TMEM94 MED15 POM121 CYP19A1 REXO1L2P ADH1B C22orf15 STAT5B SHOX2 CSNK1G2 MAP3K10 PGM5P4 SUCLA2P1 WASH7P RGL3 STARD3 FGD1 HSD17B1 RBM14 IRX2-DT BHLHE22 TLE1
CLDN7 RPL36A-HNRNPH2 SEMA4D OSR2 SIX5 RP11-169K16.8 ADM BRPF3 WEE1 RP13-88F20.1 RTL10 FO538757.1 SIRT6 TRABD PRR5 SAP25 IL17RA TMEM259 GRINA ZNF618 ATP5F1EP2 LGALS9 MYLKP1 RP11-461G12.2 METTL13
PSG10P ZDHHC8 MYD88 MAU2 SLC25A28 C11orf68 EEF1A1P10 FBLN1 ZFPM1 RBMS1P1 EDNRB PRSS59P OGFR PISD CNNM1 FBLN2 FTH1P3 RPL26P3 BTBD2 S1PR2 KMT2D RASL11B TWIST1 SORBS1
